Gene set: Glomus vagale tumors
Species: Homo sapiens
Database: Enrichr library Rare Diseases GeneRIF ARCHS4 Predictions
Set type: genes associated with a disease
Resource: https://www.ncbi.nlm.nih.gov/gene/about-generif

Genes (200):
ABCE1, AC022182.2, ACTL6A, ATP5F1C, ATP5MF, ATP5MK, ATP5PF, BCCIP, BEX3, BRIX1, BUB3, BZW1, C11orf58, CACYBP, CCNB1, CCT6A, CCT8, CDC123, CDC26, CDKN3, CENPN, CENPU, CENPW, CISD1, CKS1B,
CKS2, CNIH4, COA4, COPS8, COX16, COX17, COXFA4, CSE1L, CYCS, DCAF13, DPY30, DRG1, EEF1E1, EIF1AX, EIF2S1, EIF4E, ELOC, ENY2, ESF1, FKBP3, G3BP1, GGCT, GINS2, GLRX3, GMNN,
GRPEL1, GTF2A2, GTF2F2, GTF3C6, H2AZ1, HAUS1, HELLS, HIGD1A, HIKESHI, HMGB1, HMGB3, HSPE1, ILF2, KGD4, KPNA2, L1TD1, LARP7, LDHB, LRR1, LSM3, LSM5, LSM6, MAD2L1, MAGOHB, METTL5,
MICOS10, MMACHC, MORF4L1, MRPL1, MRPL13, MRPL15, MRPL17, MRPL20, MRPL21, MRPL22, MRPL33, MRPL36, MRPL39, MRPL47, MRPL50, MRPL51, MRPS10, MRPS18C, MRPS9, MSH2, NAA15, NAE1, NDUFA6, NDUFAB1, NDUFAF2,
NDUFAF4, NDUFB3, NDUFB4, NDUFB6, NDUFC1, NDUFS5, NDUFV2, NME1, NOL7, NOP10, NPM1, OSTC, PAK1IP1, PARK7, PARPBP, PDCD10, PDCD5, PFDN4, PINX1, POLR2K, POLR3G, POMP, PRDX3, PSMA2, PSMA3,
PSMA4, PSMA5, PSMA6, PSMB2, PSMB5, PSMB6, PSMC6, PSMD11, PSMD14, PSMD7, PUM3, RAD51AP1, RAN, RBIS, RFC3, RPA3, RPF2, RPL22L1, RPL26L1, RPL39L, RPP30, RTRAF, SARNP, SEM1, SF3B6,
SKP1, SLIRP, SMC3, SNRPB2, SNRPD1, SNRPD2, SNRPD3, SNRPE, SNRPF, SNRPG, SRP9, SRRM1, SRSF3, SS18L2, SSB, SSBP1, STRAP, SUB1, SUMO1, SUMO2, TCEAL8, TERF1, TFAM, TIMM10, TIMM17A,
TIMM8B, TMA16, TMA7, TMEM258, TMX1, TOMM22, TOMM5, TPRKB, TRMT10C, TTC1, TXN, TXNDC17, TXNDC9, UBE2N, UBE2T, UBE2V2, UCHL3, UQCC2, UQCR10, USP44, UTP11, VBP1, VRK1, XRCC5, ZC3H15
